Endothelial cell, Brain, Pituitary neuroendocrine tumor
Homo sapiens, CellMarker 2.0

Cell Ontology: CL:0000115
Papers: Single-cell transcriptome and genome analyses of pituitary neuroendocrine tumors. Neuro-oncology 2021 (PMID 33908609)
Tissue: Brain
Condition: Pituitary neuroendocrine tumor

Marker genes (1):
- CDH5 (cadherin 5): experiment (PMID 33908609)
